Relations of Homo sapiens GUCY2D in curated interaction databases, through Pathway Commons

GUCY2D interacts with FYN (IntAct) [PMID 17474147]; GUCA1A (HPRD) [PMID 9931003, 10037711]; GUCA1B (HPRD) [PMID 9931003]; GUCA2B (HPRD) [PMID 9698373]; GUCY2F (BioGRID) [PMID 33961781]; HSP90AA1 (BioGRID) [PMID 33961781]; HSP90AA5P (BioGRID) [PMID 33961781]; HSP90AB3P (BioGRID) [PMID 33961781]; HSP90AB4P (BioGRID) [PMID 33961781]; HSPA1A (BioGRID) [PMID 33961781]; HSPA1B (BioGRID) [PMID 33961781]; HSPA7 (BioGRID) [PMID 33961781]; MOCS1 (BioGRID) [PMID 33961781]; MXRA7 (BioGRID) [PMID 33961781]; NUP43 (BioGRID) [PMID 24927568]; RD3 (IntAct) [PMID 21078983]; RGS9 (HPRD) [PMID 11485301]; S100B (HPRD) [PMID 15556616]; TUBA4A (HPRD) [PMID 10037711]; TUFT1 (BioGRID) [PMID 33961781].